PDXP (Homo sapiens): relations recorded in MSigDB transcription factor motif sets

PDXP has its expression controlled by ATF2; HLF; NFIL3; SREBF1.